adult olfactory receptor neuron Or67d
Drosophila melanogaster, Alliance of Genome Resources curated wild-type expression

Adult olfactory receptor neuron (ORN) that expresses Or67d (Benton et al., 2025). It also expresses fruitless (Yu et al., 2010) and sNPF (Carlsson et al., 2010). Its dendrite transduces signals from antennal trichoid sensillum at1 (Couto et al., 2005; Grabe et al., 2016). It responds to the male pheromone cis-vaccenyl acetate (cVA) (van der Goes et al., 2007). Its axon innervates antennal lobe glomerulus DA1, bilaterally, fasciculating with the antennal lobe commissure (Kaur et al., 2019). It develops from an Nba precursor (Benton et al., 2025). There are approximately 60-65 of these cells on each side (Grabe et al., 2016; Benton et al., 2025).

Identifier: FBbt:00067031
Synonyms: adult ORN Or67d; odorant receptor neuron OR67d; ORN (Or67d); ORN at1; ORN at1A; ORN_DA1
Parent terms: is a fruitless expressing neuron; is a sNPF neuron; is a antennal olfactory receptor neuron of trichoid sensillum; is a bilateral antennal lobe receptor neuron; is a adult neurosecretory neuron; is a adult peptidergic neuron; is a adult pheromone-sensing neuron

Genes expressed here (5):
- ATP8B (ATPase 8B): (adult stage, immunohistochemistry) PMID:24821794
- rn (rotund): (adult stage, in situ reporter) PMID:24268416
- fru (fruitless): (adult stage, in situ reporter) PMID:21964331
- Or67d (Odorant receptor 67d): (adult stage, in situ reporter) PMID:37782557; (adult stage, in situ reporter) PMID:24268416; 9 more
- Ten-a (Tenascin accessory): (adult stage, immunohistochemistry) PMID:22425994
